Relations of Homo sapiens FARP1 in MSigDB transcription factor motif sets, through Pathway Commons

FARP1 has its expression controlled by ATP12A; CEBPG; FOXA1; FOXF2; JUN; LEF1; MYC; PAX4.